Organism: Homo sapiens
Source: ChEA3 tissue library, breast
Content: genes co-expressed with the factor in samples of this tissue

Co-expressed genes (300):
ZIC5, TLE4, CRYBA1, RP11-434D2.9, MTCO1P55, HOXB6, DRC9, RP11-480G7.2, HTR1B, RP5-1065J22.4, ISL2, GPR151, OR4A14P, ZNF79, ITGB1BP2, RP11-751K21.1, CFAP276, LNP1, DLL3, TMOD4, HOXD11, RP11-513O17.1, CAND2, OTX1, RP11-777B9.1,
HOXB5, PAQR9, PAX6, MEGF11, CCDC17, GRIN2A, FAM217A, PURG, FOXE1, CICP16, SIX1, NDUFS7, CCDC138, RP1-313L4.4, WRAP53, HOXB4, RPSAP44, KLB, IGF2BP1, ARL10, PHYHIPL, RSPO2, SLC10A4, MSH4, HOXB8,
DLG4, MTATP6P15, GRIN2D, CTB-180A7.8, RPL15P4, DFFA, EIF5P2, CTD-2290P7.1, POU4F1, ZIC2, C8orf88, RPL39P40, TTC9B, MYH15, SYT2, ELAVL2, HAUS6, RP11-173G21.1, CAMKV, AC006026.9, COA7, SLC10A5, KCTD8, ENO4, HROB,
RNF157, KDELR3, ASXL1, MPI, RTL1, SLFNL1, C6orf52, CIBAR1P1, SOX30, C1QL4, RCVRN, NRXN1, RBM17P3, AKAP3, RP11-308N19.5, OR2M7, CFAP65, KCNJ18, HK2P1, OR2S2, CTD-2533K21.3, FDPSP6, LINGO2, RP11-415I12.2, OR2AM1P,
RP11-235D19.4, RPS23P1, C11orf42, FAM27E3, OR52Z1, PIGPP2, SLCO3A1, MIPEPP2, RP5-1099C19.2, RPS15AP7, SMIM10, RP11-468N14.6, UBQLN3, OR5D3, OR2D2, OR4C2P, CIMIP7, OR4S2, RP1-127L4.10, MTND6P1, AC008173.1, OR4D2, RP11-703P11.1, RP11-548K12.12, CCDC60,
OR9M1P, OR1J1, OR7G15P, GAPDHP34, OR4C50P, OR10AB1P, MIX23P2, EN2, OR52H2P, RPA2P2, OR10J1, TPM3P3, PRSS58, RP11-432M8.1, ATG3P1, OR2AT2P, OR13C7, RP11-632K21.3, AMELY, HSPD1P14, RP11-834C11.7, OR3A1, RP11-30P21.2, LHX5, RP11-147B8.1,
SIGLEC7, TSKS, OR7G3, CCDC70, RP11-611O2.2, RP11-40H19.1, GPR6, LINC02693, RP11-125H8.1, RP11-384B12.2, MT1JP, BMS1P21, MTCO2P6, PSIP1, OR8T1P, C22orf31, DNAJC19P9, CTD-2620I22.2, HNRNPCP7, FAM186B, OR1L6, IGLV8OR8-1, DUSP26, OR7E148P, RP11-558F24.2,
OR4D1, C16orf90, RP11-203L2.3, OR10J8P, OR10J3, PTTG2, RP11-548K12.13, OR11H4, OR2T34, OR4D7P, WDR38, PGBD3, RP1-142F18.2, TRNAU1AP, SNX32, RP11-494M8.1, SMAD6, FSHB, AP004289.2, GGT7, TAAR8, RPL7P34, COX6CP2, OR2F1, ABHD17AP4,
RP11-747I9.1, RP11-265B8.5, ATG7, OR7C2, RBM22P12, RP11-358N4.3, RP11-735A19.2, FOXB2, KCNG2, BTF3P11, USF2, DUX4L4, IPO9, RP11-368M16.10, CACYBPP1, RABEPKP1, TMED6, ARMH4, MAP3K12, TRPM3, NPM1P10, KRABD2, OR7A3P, RP11-560I19.2, KDM4E,
RNF32, LEAP2, BRD7P2, GJA8, HMX3, NAB2, CYP26A1, GPR45, OR52N4, CCDC181, LRCH2, CTD-2613O8.1, RP11-6L6.2, PITPNM2, SLC16A6P1, ZCCHC18, RP11-456N14.6, AC108938.5, EEF1A1P32, PKDREJ, RP11-249L12.1, SAXO1, CACNA1I, ADRA1A, RP11-611L7.2,
PGAM1P5, SERTM1, MRPS11P1, ZBTB5, FAM27B, AC006014.8, NYAP1, NPM1P17, RP11-178D12.2, INA, SIGLEC17P, ZNF736P9Y, RP11-452K12.6, BRAT1, IFITM5, RP11-306K13.1, SIM1, CTD-3162L10.5, NDUFS8, ASIC5, PHKA1P1, CSPG5, BTBD18, SPRR2B, CNGA2,
TAF12, ADGRB3, DNAJB4, RNF2P1, HNRNPCP3, LRRC7, AP1B1P1, CTD-2270N23.1, GTF3AP1, C20orf141, HNRNPA1P16, ZNF326, AC092573.2, RP11-69L16.5, RP11-79D8.2, TRIM41, VEZF1P1, R3HDM2P2, OR52K3P, RBBP4, CTD-2054N24.1, NDFIP1P1, CCL15, PGAM2, ZSWIM9

Transcription factor: FOXG1 (forkhead box G1)
